Organism: Saccharomyces cerevisiae
Source: YeastEnrichr library PPI Hubs BioGRID 2018
Set type: interaction partners of the named gene

Genes (150):
PUF2 UTP7 RPN1 RPL1B PTA1 GLC7 SET4 MLP2 CDC24 SCD6 RPN10 LAT1 MAK5 FBA1 RPC82 RPL18A RPL40B RPL40A LTV1 SBP1 RPL1A CBF5 CPR6 RLI1 SAM50
HHF1 NUG1 SCP160 LSG1 SEC7 STM1 RPN11 VID24 RPL12B TAF5 HRP1 DSN1 FAS1 HXT7 PDB1 ULP2 UBC PMP1 RLP7 NSA1 YOR1 ALB1 ARX1 TAF9 RSC8
MRT4 MOT1 NOC4 NOC2 TOM1 RPP2A YVH1 TAF6 CCT6 RTC3 RPL3 MIS1 UBP3 RVB1 BRE5 SUS1 TEF2 PAT1 MID1 RRS1 NOP7 TEF1 BMS1 HYP2 UTP6
NMD3 YLR287C RPP1B SGF73 RPP1A MNP1 RGI1 SSB2 NOG2 GIS2 AHP1 MCA1 IXR1 RQC2 PIM1 TIF6 FUN12 RPL2A BEM2 YRA1 KRR1 HSP82 TDH2 ESF1 FAP7
SRB5 RPT5 YPT7 RPL12A KAP104 PDA1 PEX30 TMA108 SNF1 FAP1 RKR1 RPF2 HCA4 RAI1 GCN5 RRP17 VAM6 RPB3 TAF12 RTT107 SSF1 DHH1 DBP8 RPP2B SPT7
EDC3 RPL16A MLP1 FIN1 TCB3 SGF29 CDC28 SSA1 ECM29 TMA46 IMD3 PBP1 BFR1 RPL24A RSA4 RVB2 CSE1 HMO1 SMU2 GID7 RQC1 ORC1 URB1 ESC1 SPT20

Set: RPP0
